# neutrophil aggregation

Organism: Sus scrofa
Source: Gene Ontology annotations
Aspect: biological process
Evidence codes: IBA biological aspect of ancestor; IEA electronic annotation

The adhesion of one neutrophil to one or more other neutrophils via adhesion molecules.

Genes annotated directly (2):
- S100A8 (S100 calcium binding protein A8): involved in, IBA; IEA
- S100A9 (S100 calcium binding protein A9): involved in, IBA

Identifier: GO:0070488
Synonyms: neutrocyte aggregation; neutrophil leucocyte aggregation; neutrophil leukocyte aggregation; neutrophilic leucocyte aggregation; neutrophilic leukocyte aggregation
Parent terms: is a leukocyte aggregation
